Organism: Gallus gallus
Source: Gene Ontology annotations
Aspect: biological process
Evidence codes: IEA electronic annotation

Genes annotated directly (1):
- SLC35E3 (solute carrier family 35 member E3): involved in, IEA

Further genes annotated to more specific terms (118):
A0A8V0XUZ9 A0A8V0YYX9 ABCC1 ABCC5 ABCC6 ALYREF ANKH ARC CALHM1 CALHM2 CALHM3 CALHM4 CALHM6 DDX19 DDX25 ENY2 EPG5 FAM26E FMR1 FXR1 FYTTD1 FYTTD1L GLE1 IWS1 LOC107050985
LOC107056693 LOC121106450 LOC121112994 LOC418298 LOC422214 LOC422901 LRRC8A MCM3AP NCBP1 NCBP3 NLRP1L NUP107 NUP133 NUP153 NUP155 NUP160 NUP188 NUP214 NUP35 NUP62CL NUP85 NUP88 NUP93 NUP98 NUTF2
NXF1 NXT2 PANX1 PCID2 PHAX PNPT1 POM121C QKI RAE1 RAN RBM15B RBM33 SARNP SHFM1 SHOC2 SIDT1 SIDT2 SLBP SLC17A9 SLC19A1 SLC25A16 SLC25A17 SLC25A25 SLC25A26 SLC25A32
SLC25A33 SLC25A36 SLC25A4 SLC25A42 SLC25A47 SLC25A5 SLC25A51 SLC25A6 SLC28A2 SLC28A3 SLC29A1 SLC29A3 SLC29A4 SLC33A1 SLC35A1 SLC35A3 SLC35A5 SLC35B1 SLC35B2 SLC35B3 SLC35B4 SLC35C1 SLC35C2 SLC35D1 SLC35D3
SNUPN SRSF3 SSB SURF6 THOC2 THOC3 THOC5 THOC7 TMEM241 TOMM20 TPR TST XPO1 XPO5 XPOT YBX1 YTHDC1 ZC3H11A

GO term: nucleobase-containing compound transport
The directed movement of nucleobases, nucleosides, nucleotides and nucleic acids, into, out of or within a cell, or between cells, by means of some agent such as a transporter or pore.
Identifier: GO:0015931
Parent terms: is a nitrogen compound transport
Child terms with annotated genes: nucleotide transport (33); nucleotide-sugar transmembrane transport (13); nucleoside transport (6); coenzyme A transport (3); fatty-acyl-CoA transport (2); nucleic acid transport (65)
